GO term: basal dendrite development
Species: Homo sapiens
Database: Gene Ontology annotations
Description: The process whose specific outcome is the progression of a basal dendrite over time, from its formation to the mature structure.
Identifier: GO:0150018
Parent terms: is a dendrite development
Child terms with annotated genes: basal dendrite morphogenesis (3)
Aspect: biological process
Evidence codes: IEA electronic annotation; ISS sequence or structural similarity

Genes annotated directly (1):
- NRP1 (neuropilin 1): involved in, IEA; ISS (occurs in cerebral cortex neuron; occurs in cortical layer II; occurs in cerebral cortex neuron; occurs in cortical layer III) PMID:22683681

Further genes annotated to more specific terms (2):
TAOK2, SEMA3A
